# Positive Regulation of Skeletal Muscle Tissue Development (GO:0048643)

Organism: Homo sapiens
Source: Enrichr library GO Biological Process 2026
Set type: genes annotated to a Gene Ontology biological process
Resource: http://www.geneontology.org/

Genes (9):
ACTN3, DLL1, LMOD3, MEF2C, MYF5, MYF6, MYOD1, MYOG, NACA
